Organism: Mus musculus
Source: CellMarker 2.0
Tissue: Peritoneal cavity
Condition: normal

Marker genes (1):
- Cd101 (CD101 antigen): experiment (PMID 34970274)

Cell type: Type 2-associated eosinophil, Peritoneal cavity
Papers: Transcriptional Profiling of Mouse Eosinophils Identifies Distinct Gene Signatures Following Cellular Activation. Frontiers in immunology 2022 (PMID 34970274)
